Organism: Homo sapiens
Source: DGIdb

Targets (10):
- USP2 (ubiquitin specific peptidase 2): DTC
- MEN1 (menin 1): DTC
- IDH1 (isocitrate dehydrogenase (NADP(+)) 1): DTC
- KMT2A (lysine methyltransferase 2A): DTC
- ANO1 (anoctamin 1): blocker; GuideToPharmacology
- APEX1 (apurinic/apyrimidinic endodeoxyribonuclease 1): DTC
- EHMT2 (euchromatic histone lysine methyltransferase 2): DTC
- BAZ2B (bromodomain adjacent to zinc finger domain 2B): DTC
- AR (androgen receptor): DTC
- L3MBTL1 (L3MBTL histone methyl-lysine binding protein 1): DTC

Compound: TANNIC ACID
